Organism: Homo sapiens
Source: Probes & Drugs

Targets (7):
- ADRA1A (adrenoceptor alpha 1A): biochemical pActivity 8.15
- ADRA2A (adrenoceptor alpha 2A): cellular pActivity 9.09
- HRH1 (histamine receptor H1): cellular pActivity 6.95
- HTR2A (5-hydroxytryptamine receptor 2A): cellular pActivity 8.96
- HTR2C (5-hydroxytryptamine receptor 2C): cellular pActivity 8.8
- HTR6 (5-hydroxytryptamine receptor 6): cellular pActivity 7.59
- HTR7 (5-hydroxytryptamine receptor 7): cellular pActivity 9.41

Compound: PD228427
